Set: Human rhinovirus B83 3D
Species: Homo sapiens
Database: Enrichr library Virus-Host PPI P-HIPSTer 2020
Set type: human proteins that interact, or are predicted to interact, with a virus or viral protein
Resource: http://phipster.org/

Genes (30):
ACTN1, ALB, APP, ATP5F1B, BAG3, BRCA1, CAND1, CBX5, CD8A, CDK2, CSNK2A1, CTNNB1, CUL1, CUL3, EGFR, ESR1, GRB2, HBM, HSPA4, NPM1, PLS3, POU2F1, SKP1, SUMO2, TAP2,
TERF2, TP53, UBC, VCP, YWHAQ
